# G protein activity

Organism: Sus scrofa
Source: Gene Ontology annotations
Aspect: molecular function
Evidence codes: IBA biological aspect of ancestor; IEA electronic annotation; ISS sequence or structural similarity

A molecular function regulator that cycles between active GTP-bound and inactive GDP-bound states. In its active state, binds to a variety of effector proteins to regulate cellular processes. Intrinsic GTPase activity returns the G protein to its GDP-bound state. The return to the GDP-bound state can be accelerated by the action of a GTPase-activating protein (GAP).

Genes annotated directly: enables, IBA (18):
GNA15 GNAL GNAO1 GNAT1 GNAT2 GNAT3 GNAZ GNG10 GNG11 GNG14 GNG3 GNG4 GNG5 GNG7 GNG8 GNGT1 LOC100621431 LOC110255211

Genes annotated directly: enables, IEA (90):
- ARF1 (ADP ribosylation factor 1)
- CDC42 (cell division cycle 42)
- CRACR2A (calcium release activated channel regulator 2A)
- ERAS (ES cell expressed Ras)
- F1RSX1
- GBP1 (guanylate binding protein 1)
- HRAS (HRas proto-oncogene, GTPase)
- IFT27 (intraflagellar transport 27)
- KRAS (KRAS proto-oncogene, GTPase)
- LOC110260809
- NRAS (NRAS proto-oncogene, GTPase)
- RAB10 (RAB10, member RAS oncogene family)
- RAB11A (RAB11A, member RAS oncogene family)
- RAB11B (RAB11B, member RAS oncogene family)
- RAB12 (RAB12, member RAS oncogene family)
- RAB13 (RAB13, member RAS oncogene family)
- RAB15 (RAB15, member RAS oncogene family)
- RAB17 (RAB17, member RAS oncogene family)
- RAB18 (RAB18, member RAS oncogene family)
- RAB19 (RAB19, member RAS oncogene family)
- RAB20 (RAB20, member RAS oncogene family)
- RAB21 (RAB21, member RAS oncogene family)
- RAB22A (RAB22A, member RAS oncogene family)
- RAB23 (RAB23, member RAS oncogene family)
- RAB25 (RAB25, member RAS oncogene family)
- RAB26 (RAB26, member RAS oncogene family)
- RAB27B (RAB27B, member RAS oncogene family)
- RAB28 (RAB28, member RAS oncogene family)
- RAB29 (RAB29, member RAS oncogene family)
- RAB30 (RAB30, member RAS oncogene family)
- RAB31 (RAB31, member RAS oncogene family)
- RAB33A (RAB33A, member RAS oncogene family)
- RAB33B (RAB33B, member RAS oncogene family)
- RAB35 (RAB35, member RAS oncogene family)
- RAB36 (RAB36, member RAS oncogene family)
- RAB37 (RAB37, member RAS oncogene family)
- RAB38 (RAB38, member RAS oncogene family)
- RAB39A (RAB39A, member RAS oncogene family)
- RAB3B (RAB3B, member RAS oncogene family)
- RAB3C (RAB3C, member RAS oncogene family)
- RAB3D (RAB3D, member RAS oncogene family)
- RAB40C (RAB40C, member RAS oncogene family)
- RAB42 (RAB42, member RAS oncogene family)
- RAB43 (RAB43, member RAS oncogene family)
- RAB44 (RAB44, member RAS oncogene family)
- RAB4A (RAB4A, member RAS oncogene family)
- RAB4B (RAB4B, member RAS oncogene family)
- RAB5B (RAB5B, member RAS oncogene family)
- RAB5C (RAB5C, member RAS oncogene family)
- RAB6B (RAB6B, member RAS oncogene family)
- RAB7B (RAB7B, member RAS oncogene family)
- RAB8A (RAB8A, member RAS oncogene family)
- RAB8B (RAB8B, member RAS oncogene family)
- RAB9A (RAB9A, member RAS oncogene family)
- RAB9B (RAB9B, member RAS oncogene family)
- RABL3 (RAB, member of RAS oncogene family like 3)
- RAC1 (Rac family small GTPase 1)
- RAC2 (Rac family small GTPase 2)
- RAC3 (Rac family small GTPase 3)
- RALA (RAS like proto-oncogene A)
- RALB (RAS like proto-oncogene B)
- RAN (RAN, member RAS oncogene family)
- RAP1A (RAP1A, member of RAS oncogene family)
- RAP2A (RAP2A, member of RAS oncogene family)
- RAP2C (RAP2C, member of RAS oncogene family)
- RASEF (RAS and EF-hand domain containing)
- RASL10A (RAS like family 10 member A)
- RASL10B (RAS like family 10 member B)
- RASL11A (RAS like family 11 member A)
- RASL11B (RAS like family 11 member B)
- RASL12 (RAS like family 12)
- RERG (RAS like estrogen regulated growth inhibitor)
- RERGL (RERG like)
- RHOA (ras homolog family member A)
- RHOB (ras homolog family member B)
- RHOBTB1 (Rho related BTB domain containing 1)
- RHOBTB2 (Rho related BTB domain containing 2)
- RHOC (ras homolog family member C)
- RHOD (ras homolog family member D)
- RHOF (ras homolog family member F, filopodia associated)
- RHOG (ras homolog family member G)
- RHOH (ras homolog family member H)
- RHOJ (ras homolog family member J)
- RHOQ (ras homolog family member Q)
- RHOU (ras homolog family member U)
- RHOV (ras homolog family member V)
- RIT1 (Ras like without CAAX 1)
- RND1 (Rho family GTPase 1)
- RND2 (Rho family GTPase 2)
- RND3 (Rho family GTPase 3)

Genes annotated directly: enables, IBA; IEA (5):
- GNA13 (G protein subunit alpha 13)
- GNAS (GNAS complex locus)
- GNA12 (G protein subunit alpha 12)
- GNAQ (G protein subunit alpha q)
- GNA11 (G protein subunit alpha 11)

Genes annotated directly: enables, IEA; ISS (13):
- ADRB3 (adrenoceptor beta 3)
- ARF6 (ADP ribosylation factor 6)
- RAB14 (RAB14, member RAS oncogene family)
- RAB1A (RAB1A, member RAS oncogene family)
- RAB1B (RAB1B, member RAS oncogene family)
- RAB27A (RAB27A, member RAS oncogene family)
- RAB32 (RAB32, member RAS oncogene family)
- RAB34 (RAB34, member RAS oncogene family)
- RAB3A (RAB3A, member RAS oncogene family)
- RAB5A (RAB5A, member RAS oncogene family)
- RAP2B (RAP2B, member of RAS oncogene family)
- SAR1A (secretion associated Ras related GTPase 1A)
- SAR1B (secretion associated Ras related GTPase 1B)

Identifier: GO:0003925
Synonyms: signaling G protein activity
Parent terms: is a GTPase activity; is a molecular function regulator activity
